Organism: Homo sapiens
Source: GenCC gene-disease validity submissions

Genes (1):
- AARS1 (alanyl-tRNA synthetase 1): moderate (autosomal dominant, PanelApp Australia) PMID:31775912

Disease: leukoencephalopathy, hereditary diffuse, with spheroids 2
Identifier: MONDO:0030634
